# Astrocytoma

Organism: Mus musculus
Source: miEAA, miRWalk Diseases mature

microRNAs (3):
- mmu-miR-137-3p
- mmu-miR-124-3p
- mmu-miR-137-5p
